Organism: Homo sapiens
Source: ChEA3 tissue library, breast
Content: genes co-expressed with the factor in samples of this tissue

Co-expressed genes (300):
RILPL2, KIR3DX1, GALR1, ZNF774, ZNF383, SCN3B, ZNF506, RP11-169L17.3, MCF2L2, TMEM236, RP11-455G16.1, TOGARAM2, KLRD1, SLFN12L, ZNF471, CA5A, RP11-111M22.2, ZNF670-ZNF695, NOS1, KLHL33, CACNB4, INO80C, CYB5R5, PPP5D1P, ZNF793,
TCEANC2, RP11-74M13.4, ALG11, MTRFR, CSPG4P12, MRPS17P1, CHST12, ACOT11, OLA1P3, RP11-586D19.1, CECR7, ACBD7, ZNF562, FGF13, CCDC30, WTIP, CYP3A5, CFAP69, RP11-646I6.3, ZNF154, SLC30A4, KCNE1, AC156455.2, GTF2IRD2, NPAP1,
NPFFR1, CYB5R4, NMNAT1, CHRNA7, GYG2P1, AC008132.13, INTU, ZNF445, SAG, CHST6, ZNF470, DPY19L2P2, ADCY2, DRAXIN, ATP10B, ASB3, CFAP221, RPS6KA5, ZFPM2, TMC2, TRMT9B, CDH7, SLC4A5, UNC80, LYRM7,
MYLK3, STK33, ZNF519, ODF2L, ATXN3, SLC22A25, WDR31, SLC7A14, ZNF429, AC008072.1, ANKRD36BP2, CTCFL, ARHGAP28, ZNF829, RP11-231P20.2, NPHP1, MTO1, C4BPB, RP11-307A17.2, GADL1, DAPK2, PCDHA4, WDPCP, CDKL5, TMEM212,
C4orf36, TBC1D32, SLC36A2, CAPS2, CCDC125, RP5-1000K24.2, ERVW-1, C2orf92, TTC34, GSG1, ASPA, ZKSCAN3, CNKSR3, SULT1B1, CRYBB2P1, ZNF677, IGFL4, TMEM67, EYS, GLIPR1L2, CCDC122, RP11-308D16.2, MSANTD1, LINC00680, HLA-L,
GABPB2, AC109486.1, IZUMO1, TCAF2, MORN3, AP4S1, RP11-484L7.2, ATP1A4, HTN1, RP11-10O17.1, XKR9, AL023806.1, DNAL1, APOL4, SVOP, PLEKHA5, AKAP6, ARL10, RP11-153M7.3, DELEC1, CTD-2311M21.2, LRRC74B, CCDC144A, ZNF844, ZNF891,
GPR82, ZNF605, C2orf81, EPPIN, KPNA5, ORC4, SEC14L6, SLC35E3, HYKK, ZNF674, ZNF225, SCART1, ZNF850, SCN2B, ZNF440, LRMDA, ZNF713, RP1-274L7.4, SLC6A20, TCF23, ZSCAN30, TCTN1, HELB, CCDC169, MIPOL1,
AGBL1, CT476828.21, CT476828.5, LRRTM4, RASEF, BCL2L14, UNC13C, PATE4, ADAM32, SNX29P2, FAM228B, PKD1L2, CLN5, AKR1B15, CFLAR, OR7E94P, COL28A1, KCNV1, KIF6, ZNF347, ZNF280D, NOPCHAP1, FAM241A, NANOG, PEAK1,
ACTR3C, THAP6, CATSPER2, CASP10, CROCCP3, RNF125, GRAMD4P3, POLR1HASP, BLOC1S6, HTRA4, GOLGA8J, LRRC57, PARP15, BCO2, RP11-44F14.1, AL023875.1, ZNF439, RPAP2, AGBL4, VWA3B, ZNF554, ACSM2A, EFCAB12, RP11-749H20.3, TPH2,
MYOM3, FRK, DUX4L19, ZNF556, LINC02898, ASTN2, ZNF493, SULT1C2, DDX25, RDH16, ZNF813, DNAH9, ZNF8, HINFP, PGM5P2, NIBAN3, AF111168.1, WDR87, CFAP92, ZNF549, ROCK1P1, SMIM31, PGPEP1, TEX35, ZNF568,
SLC26A8, TMEM45A, RHBG, ZNF765, GNRHR2, RP11-58E21.1, TSPAN10, FAM153B, CLNK, KATNAL2, AC016712.1, REXO1L1P, DCC, AGO3, ONECUT3, HECW1, ATP9B, EFCAB3, HEMK1, PLA2G4D, HRK, CORIN, MED9, FSIP2, ZNF285,
C5AR2, SULT1C5P, KCNJ14, C12orf76, CCDC90B, RP11-613E4.5, FAM47E, ZNF665, PLCXD1, LDHAL6CP, DNAI4, XKR4, KCNAB3, HAP1, SYT16, USHBP1, HLA-DQA1, SLC16A10, DCDC1, FBXW10, SLC47A1, SPATA31C1, RAD51D, FCRL5, DNAH17

Transcription factor: ZNF667 (zinc finger protein 667)
